Phenotype: Optic nerve glioma
Species: Homo sapiens
Database: Human Phenotype Ontology gene annotations
Description: A glioma originating in the optic nerve or optic chiasm.
Identifier: HP:0009734
Synonyms: Optic glioma
Parent terms: is a Glioma

Genes with this phenotype in their diseases (6):
- SPRED1 (sprouty related EVH1 domain containing 1): Legius syndrome (ORPHA:137605)
- TSC2 (TSC complex subunit 2): tuberous sclerosis 2 (OMIM:613254)
- IFNG (interferon gamma): tuberous sclerosis 2 (OMIM:613254)
- BORCS8 (BLOC-1 related complex subunit 8): neurodegeneration, infantile-onset, with optic atrophy and brain abnormalities (OMIM:620987, 1/5)
- NF1 (neurofibromin 1): neurofibromatosis-Noonan syndrome (OMIM:601321, 4/14); neurofibromatosis type 1 (OMIM:162200, 64/476); Neurofibromatosis type 1 due to NF1 mutation or intragenic deletion (ORPHA:363700, occasional); 1 more
- TSC1 (TSC complex subunit 1): tuberous sclerosis 1 (OMIM:191100)
